Vascular Diseases
Homo sapiens, Comparative Toxicogenomics Database

Identifier: MESH:D014652

Therapeutic target genes (5):
- FGF21 (fibroblast growth factor 21): PMID 29706566
- HGF (hepatocyte growth factor): PMID 15071489
- ADM2 (adrenomedullin 2): PMID 19910445
- EPO (erythropoietin): PMID 25013951
- GCG (glucagon): PMID 10464538

Marker or mechanism genes (15):
- PKD2 (polycystin 2, transient receptor potential cation channel): PMID 25013951
- FBLN5 (fibulin 5): PMID 12189163
- ALDH2 (aldehyde dehydrogenase 2 family member): PMID 18596060
- MTHFR (methylenetetrahydrofolate reductase): PMID 19646848
- LGALS3 (galectin 3): PMID 27870162
- AGT (angiotensinogen): PMID 29706566
- VKORC1 (vitamin K epoxide reductase complex subunit 1): PMID 16549638
- MYLK (myosin light chain kinase): PMID 18511912
- MYL9 (myosin light chain 9): PMID 18511912
- IKBKB (inhibitor of nuclear factor kappa B kinase subunit beta): PMID 29036520
- TIMP1 (TIMP metallopeptidase inhibitor 1): PMID 17569694
- TNF (tumor necrosis factor): PMID 14965870
- AHR (aryl hydrocarbon receptor): PMID 25482063
- SOD2 (superoxide dismutase 2): PMID 18596060
- SLC12A3 (solute carrier family 12 member 3): PMID 23348737
